Organism: Homo sapiens
Source: MSigDB 2026.2.Hs, GO biological process

Members (120):
- VIPAS39 (VPS33B interacting protein, apical-basolateral polarity regulator, spe-39 homolog)
- USPL1 (ubiquitin specific peptidase like 1)
- CAPN3 (calpain 3)
- KMT5A (lysine methyltransferase 5A)
- METTL18 (methyltransferase 18, RPL3 N3(tau)-histidine)
- EGR2 (early growth response 2)
- NAT8 (N-acetyltransferase 8 (putative))
- LOXL3 (lysyl oxidase like 3)
- KAT2B (lysine acetyltransferase 2B)
- ZMIZ2 (zinc finger MIZ-type containing 2)
- SUMO1P1 (SUMO1 pseudogene 1)
- SAE1 (SUMO1 activating enzyme subunit 1)
- CSKMT (citrate synthase lysine methyltransferase)
- SMC5 (structural maintenance of chromosomes 5)
- PIAS1 (protein inhibitor of activated STAT 1)
- ASPSCR1 (ASPSCR1 tether for SLC2A4, UBX domain containing)
- MAGEA2 (MAGE family member A2)
- RASD2 (RASD family member 2)
- KAT7 (lysine acetyltransferase 7)
- GNL3 (G protein nucleolar 3)
- TRIM38 (tripartite motif containing 38)
- SENP1 (SUMO specific peptidase 1)
- MDM2 (MDM2 proto-oncogene)
- EEF2KMT (eukaryotic elongation factor 2 lysine methyltransferase)
- DIP2B (DIP2 acetate--CoA ligase B (putative))
- TOLLIP (toll interacting protein)
- KAT2A (lysine acetyltransferase 2A)
- TOPORS (TOP1 binding arginine/serine rich protein, E3 ubiquitin ligase)
- TRIM28 (tripartite motif containing 28)
- SLF2 (SMC5/6 complex localization factor 2)
- EHMT2 (euchromatic histone lysine methyltransferase 2)
- ATPSCKMT (ATP synthase c subunit lysine N-methyltransferase)
- RNF212 (ring finger protein 212)
- NAT8B (N-acetyltransferase 8B (putative, gene/pseudogene))
- NNAT (neuronatin)
- HDAC7 (histone deacetylase 7)
- IFIH1 (interferon induced with helicase C domain 1)
- NSMCE4A (NSE4A component of SMC5/6 complex)
- EP300 (EP300 lysine acetyltransferase)
- PARK7 (Parkinsonism associated deglycase)
- ANTKMT (adenine nucleotide translocase lysine methyltransferase)
- SIRT3 (sirtuin 3)
- SIRT1 (sirtuin 1)
- DIP2A (DIP2 acetate--CoA ligase A)
- ESCO1 (establishment of sister chromatid cohesion N-acetyltransferase 1)
- SENP6 (SUMO specific peptidase 6)
- SETD2 (SET domain containing 2, histone lysine methyltransferase)
- SLF1 (SMC5/6 complex localization factor 1)
- DESI1 (desumoylating isopeptidase 1)
- HINT1 (histidine triad nucleotide binding protein 1)
- STX1A (syntaxin 1A)
- BAG6 (BAG cochaperone 6)
- PML (PML nuclear body scaffold)
- TRPM4 (transient receptor potential cation channel subfamily M member 4)
- JMJD4 (jumonji domain containing 4)
- CTNNB1 (catenin beta 1)
- EGR1 (early growth response 1)
- CBX4 (chromobox 4)
- ATAT1 (alpha tubulin acetyltransferase 1)
- SUMO4 (small ubiquitin like modifier 4)
- IVL (involucrin)
- HDAC4 (histone deacetylase 4)
- P3H4 (prolyl 3-hydroxylase family member 4 (inactive))
- RWDD3 (RWD domain containing 3)
- UBA2 (ubiquitin like modifier activating enzyme 2)
- EYA1 (EYA transcriptional coactivator and phosphatase 1)
- VCP (valosin containing protein)
- MAGEA2B (MAGE family member A2B)
- NSMCE2 (NSE2 SUMO ligase component of SMC5/6 complex)
- VPS33B (VPS33B late endosome and lysosome associated)
- PIAS4 (protein inhibitor of activated STAT 4)
- SMYD2 (SET and MYND domain containing 2)
- KLF15 (KLF transcription factor 15)
- SIRT4 (sirtuin 4)
- SUMO1 (small ubiquitin like modifier 1)
- P3H3 (prolyl 3-hydroxylase 3)
- CDKN2A (cyclin dependent kinase inhibitor 2A)
- LIPT1 (lipoyltransferase 1)
- MUL1 (mitochondrial E3 ubiquitin protein ligase 1)
- SUMO3 (small ubiquitin like modifier 3)
- BCL11A (BCL11 transcription factor A)
- NFATC2IP (nuclear factor of activated T cells 2 interacting protein)
- PIAS2 (protein inhibitor of activated STAT 2)
- NSMCE1 (NSE1 component of SMC5/6 complex)
- ARNT (aryl hydrocarbon receptor nuclear translocator)
- FSCB (fibrous sheath CABYR binding protein)
- EHMT1 (euchromatic histone lysine methyltransferase 1)
- SENP2 (SUMO specific peptidase 2)
- ZMIZ1 (zinc finger MIZ-type containing 1)
- EID3 (EP300 interacting inhibitor of differentiation 3)
- SETD7 (SET domain containing 7, histone lysine methyltransferase)
- UBE2I (ubiquitin conjugating enzyme E2 I)
- VCPKMT (valosin containing protein lysine methyltransferase)
- JMJD6 (jumonji domain containing 6, arginine demethylase and lysine hydroxylase)
- SENP7 (SUMO specific peptidase 7)
- PIAS3 (protein inhibitor of activated STAT 3)
- RANBP2 (RAN binding protein 2)
- ZBED1 (zinc finger BED-type containing 1)
- LOX (lysyl oxidase)
- ZNF451 (zinc finger protein 451)
- SENP3 (SUMO specific peptidase 3)
- SIRT5 (sirtuin 5)
- KIAA1586 (KIAA1586)
- CTH (cystathionine gamma-lyase)
- NSMCE3 (NSE3 component of SMC5/6 complex)
- LIPT2 (lipoyl(octanoyl) transferase 2)
- SMC6 (structural maintenance of chromosomes 6)
- SUMO2 (small ubiquitin like modifier 2)
- SETD6 (SET domain containing 6, protein lysine methyltransferase)
- GNL3L (G protein nucleolar 3 like)
- TRIM27 (tripartite motif containing 27)
- SIRT2 (sirtuin 2)
- LOXL2 (lysyl oxidase like 2)
- RELA (RELA proto-oncogene, NF-kB subunit)
- LIAS (lipoic acid synthetase)
- NDUFAB1 (NADH:ubiquinone oxidoreductase subunit AB1)
- SENP5 (SUMO specific peptidase 5)
- JMJD7 (jumonji domain containing 7)
- UHRF2 (ubiquitin like with PHD and ring finger domains 2)
- RANGAP1 (Ran GTPase activating protein 1)

Gene list: GOBP_PEPTIDYL_LYSINE_MODIFICATION
peptidyl-lysine modification
Exact source: GO:0018205
